Organism: Homo sapiens
Source: Harmonizome dataset Klijn et al., Nat. Biotechnol., 2015 Cell Line Gene CNV Profiles
Set type: cell line
Association: gene-cell line associations by copy number variation of gene across cell lines
Measurement: copy number variation by microarray

High copy number (1642):
KIAA2013, PLOD1, LOC100130298, RNU5E-1, CLVS1, NPPA, NPPA-AS1, NPPB, MFN2, DRAXIN, MAD2L2, CLCN6, CAMTA1, LOC100129476, NPHP4, MIIP, AGTRAP, MIR4689, MTHFR, C1orf167, LOC284661, TNFRSF9, UTS2, PER3, VAMP3,
FAM41C, ASPH, LOC284600, LOC100507506, ECI2, AJAP1, MIR4417, RPS4X, CITED1, ALPK3, TMEM215, FAM50B, LOC100506431, NEDD9, PDPN, PRDM2, TNFRSF8, CHD5, GPR153, ICMT, HES3, RNF207, LOC100130071, ICMT-DT, RPL22,
KCNAB2, ACOT7, DNAJC11, LOC100505887, THAP3, PHF13, KLHL21, NOL9, ESPN, ZBTB48, TAS1R1, TNFRSF25, PLEKHG5, MIR4252, HES2, PRKCZ, PARK7, FBXO6, LOC649330, HNRNPCL1, VPS13D, PRAMEF11, PRAMEF1, TNFRSF1B, SNORA59A,
MIR4632, CFAP107, PRAMEF12, DHRS3, AADACL4, AADACL3, RERE, ERRFI1, SLC45A1, H6PD, CA6, SLC2A7, LOC100506022, SPSB1, SLC2A5, GPR157, MIR34A, GFOD3P, TP73, LOC727721, FBXO2, FBXO44, DISP3, LINC01346, CLCNKB,
AGMAT, DNAJC16, CASP9, CELA2A, CELA2B, WRAP73, TPRG1L, CTRC, FAM131C, EFHD2, CASZ1, SLC28A1, PLEKHN1, PERM1, HES4, LOC100130417, SAMD11, NOC2L, KLHL17, AGRN, ISG15, STMND1, TAF1L, PDE8A, RCSD1,
JARID2-AS1, RNY1, PDIA4, RNY3, MYC, MIR1204, LOC100128751, MIR3658, SEPTIN7P9, HSD17B7P2, ATXN1, CCDC27, CASQ1, PEA15, ACTRT2, PRDM16-DT, MIR4251, RNF223, PEX10, GABRD, RER1, CFAP74, ATP1A4, IGSF8, ATP1A2,
KCNJ9, KCNJ10, NBAT1, PRAMEF2, PRAMEF4, PRAMEF6, PRAMEF22, PRAMEF7, PRAMEF10, ENO1, ENO1-AS1, MTOR, SRM, MASP2, PIK3CD-AS1, PIK3CD, EXOSC10, ANGPTL7, MTOR-AS1, TARDBP, UBIAD1, CIROZ, SLC25A33, TMEM201, LRRC38,
LOC400736, PRAMEF19, PRAMEF16, PRAMEF17, PRAMEF14, PRAMEF15, LOC391003, PRAMEF5, PRAMEF8, PRAMEF9, PRAMEF20, PRAMEF26, CLSTN1, TOPORS, TZMP1, NDUFB6, RNY4, GPR161, SFT2D2, MEGF6, GOLGA6L3P, CASC15, DCAF8, UCK2, MPZL1,
LINC00999, C1orf159, ERCC6L, SLC35E2B, ATAD3A, ATAD3C, ATAD3B, VWA1, ANKRD65, TMEM278, MXRA8, CDK11B, MMP23B, MIB2, FNDC10, SLC35E2A, CALML6, CDK11A, MMP23A, SSU72, TMEM52, MIR551A, GPA33, LOC148413, MRPL20,
AURKAIP1, CCNL2, TMEM240, DVL1, SKI, STYXL2, MORN1, LOC100129534, FAAP20, CD247, LOC100506504, PIGM, PEX14, CREG1, UBE4B, LZIC, RBP7, NMNAT1, MIR5697, MIR1273D, KIF1B, CORT, CENPS-CORT, CENPS, PGD,
LOC645010, CTNNBIP1, DFFA, PRAMEF25, TEX56P, TIPRL, MIR1255B2, DCAF6, LINC00626, LINC01133, ANKRD36BP1, DPT, CYP2A7, CFAP45, TAGLN2, SLAMF9, IGSF9, SNHG28, VSIG8, ARHGEF16, LOC100505918, MIR557, TBX19, ADCY10, LINC01342,
NADK, ILDR2, PUSL1, ACAP3, CPTP, INTS11, TAS1R3, NCSTN, NHLH1, COPA, SUMO1P3, LOC100287049, PEX19, PBX1, LINC01128, PLCH2, GNB1, PANK4, MMEL1, LOC115110, PRXL2B, HES5, TNFRSF14, MAEL, TTC34,
UBE2J2, LOC400794, LRRC52, HNRNPCL2, LOC100130169, VANGL2, MPC2, HSD17B7, DDR2, XCL1, XCL2, MGST3, LOC100505795, KIRREL1, SCNN1D, SDF4, TNFRSF4, C1QTNF12, B3GALT6, WDR91, ACTR3BP5, IRF4, LOC100127910, PRRX1, SLAMF6,
SLAMF7, TADA1, KIRREL1-IT1, MIR429, MIR200A, MIR200B, POGK, TTLL10, TTLL10-AS1, TNFRSF18, NOS1AP, POU2F1, USF1, STRA8, CD48, LOC100147773, TMCO1, WDFY3, LOC440700, ALDH9A1, LY9, CD244, LINC01142, SCYL3, TSTD1,
LOC646268, FIRRM, NTMT2, MIR3119-1, MIR3119-2, OLFML2B, WDFY3-AS2, SELP, METTL18, LY86, ITLN2, ITLN1, KIFAP3, F11R, CFAP299, F5, HDAC8, CD84, SLAMF1, SELL, SELE, MIR4654, SLC19A2, CD1A, CD1C,
AIM2, KAZN, ARHGAP24, MIR4451, CCDC190, FCRLA, SPTA1, BMP3, UAP1, FAM78B, FGF5, PAQR3, BMP2K, MIR5096, GORAB, PRKG2, SPATA46, MIR556, THAP9, IFI16, THAP9-AS1, LIN54, CD1D, SEC31A, CADM3,
PRDM16, FCRLB, C1orf226, CD1E, OR6N1, CD1B, FCGR2B, OR6P1, OR10X1, OR10Z1, PQBP1, TIMM17B, PIM2, SLC35A2, RIIAD1, GRIPAP1, KCND1, OTUD5, TFE3, FCRL5, PAPSS1, OR6N2, DUSP12, ATF6, SH2D1B,
ERAS, PCSK1N, FCGR2A, WAS, HDAC6, GLOD5, SUV39H1, EBP, WDR13, TBC1D25, RBM3, GATA1, CDS1, PORCN, RGS4, PYHIN1, CCDC120, GPKOW, PRAF2, WDR45, OR6K2, LINGO4, RORC, TDRKH, MRPL9,
OR6K3, OR6K6, IBSP, MEPE, FCRL4, PLP2, PRICKLE3, MAGIX, HSP90AB3P, RGS5, C2CD4D, OR6Y1, PGLYRP3, RPL31P11, LINC01270, CELF3, PLAC8, RASGEF1B, SNX27, COPS4, CXXC1P1, ABRAXAS1, UHMK1, HELQ, MRPS18C,
UXT-AS1, UXT, ELK1, SYP, FCGR3A, HSPA6, FTSJ1, FLG2, CRNN, SLC38A5, LOC100132111, POF1B, ZNF711, TUFT1, FAM120C, PHF8, HERC5, PIGY, MIRLET7F2, MIR98, PRDM8, TMEM150C, SCD5, FCRL3, ZNF630,
GPAT3, HPSE, APOOL, SPACA5, SSX6P, SPACA5B, ZNF81, MIR554, PAGE1, NUF2, ZNF182, ENOPH1, CGN, SSX1, GAGE1, GAGE12C, GAGE5, GAGE4, GAGE6, GAGE13, GAGE8, GAGE7, GAGE12H, GAGE12I, GAGE12J,
GAGE12B, GAGE12D, GAGE12E, GAGE12F, GAGE12G, GAGE2D, GAGE2E, GAGE2A, GAGE2B, GAGE2C, SSX5, LINC00575, HERC6, TIMP1, MIR4769, ARAF, SYN1, ARHGAP30, CFP, GCNA, FAM13A-AS1, OGT, MIR1468, CXorf49B, LOC100129291,
LOC100132741, LINC00891, CXorf49, CXCR3, TSIX, XIST, JPX, WNK3, MRPL1, SSX4, SSX3, SSX4B, FTX, HSD17B10, OR10K1, OR10R2, NAP1L2, NAP1L6P, PABPC1L2A, CHIC1, CDX4, ABCG2, MAP2K4P1, CACNA1F, PHKA1,
PHKA1-AS1, DMRTC1, FAM236A, FAM226A, PABPC1L2B, OR10T2, DMRTC1B, LOC100132304, FAM226B, FAM156B, XAGE1B, XAGE2, XAGE3, RIBC1, SMC1A, CCDC22, FOXP3, PPP1R3F, HUWE1, SPANXN5, XAGE5, MAGED4, SNORA11D, SSX2, SSX2B,
SSX7, SSX8P, PKD2, SPP1, PSMB4, FAM13A, USO1, COQ2, NAP1L5, RNU6-33P, HERC3, RFX5, LOC100507670, ZNF687, PI4KB, G3BP2, CDKL2, SATL1, LCE5A, CRCT1, ARHGEF9, SH3BGRL, HMGN5, PAGE4, MTMR8,
AMER1, ASB12, MIR575, USP27X-DT, USP27X, MNDA, MIR188, MIR532, MIR502, MIR501, MIR362, MIR500A, MIR500B, MIR660, CLCN5, TAF1, SELENBP1, NONO, ITGB1BP2, PSMD4, PPP1R2C, INGX, SHROOM3, DUSP21, CPXCR1,
MIR374B, MIR421, MIR374C, SFN, GPN2, NHSL2, KDM6A, ZDHHC18, PPM1K, PIGV, MIR374A, MIR545, ALAS2, APEX2, UBE2DNL, AR, OR10K2, LCE1B, RPS26P11, SLC9A1, PAGE2, VCF2, MTRNR2L10, LORICRIN, PAGE5,
RCHY1, THAP6, KCNB1, ZC4H2, FAM156A, PAGE2B, CNOT6L, LOC401589, MAGED4B, LOC100129860, EFHC2, FUNDC1, CCDC158, NDP, MAOB, KLHL4, SPIN4, ZMYM3, HNRNPD, HNRNPDL, S100A10, GPR174, ITM2A, GNAS-AS1, EDA2R,
ABCB7, TGIF2LX, P2RY10, LINC01278, BRWD3, MAGEH1, NAP1L3, MIR4536-1, USP51, NUP54, SLAMF8, PAGE3, KPRP, LOC441025, ZNF41, LINC01560, GPATCH3, FARS2, USP11, ZCCHC13, CDK16, FOXR2, XAGE-4, ZNF157, SNORA11C,
ART3, PIN4, NUDT10, H3P44, BMP15, NEXMIF, LPAR4, ARID1A, PPEF2, MIR548AH, MIR4450, AKAP4, SHROOM4, KLF8, UPRT, ZDHHC15, MAGEE2, TTC3P1, ZXDA, ODAPH, MSN, TRO, STBD1, XRCC6P5, ZXDB,
PFKFB1, IQSEC2, FAM133A, TBX22, SCARB2, PRR9, LCE1F, KDM5C, LCE1D, LCE1E, LCE1C, SDAD1, PELATON, CXCL9, CXCL10, TIGD2, NAAA, TSPYL2, GPR173, RTL5, SCARNA1, MAGED1, FLJ44635, MAOA, TEX11,
SLC7A3, CXCL11, HSPG2, PPP1R8, MIR4328, DCK, CHM, KPLCE, MIR361, LCE4A, ZC3H12B, LAS1L, MIR1321, ADGRL3, FRMD8P1, LCE2A, MIR223, VSIG4, HTR2C, CCNB3, MIR1298, HEPH, LCE2C, LCE2B, LCE2D,
FCGR2C, LCE3E, OPHN1, UBA1, INE1, EFNB1, LOC100506253, RRAGB, PAK3, CAPN6, DCX, RBM10, SERTM2, NDUFB11, ALG13, DIAPH2, MIR548M, MIR1269A, TENT5D, STARD8, USP9X, DDX3X, DGKK, RLIM, NUDT11,
EZHIP, CENPVL2, CENPVL1, GSPT2, DIPK2B, MIR3118-1, ANKRD20A12P, MIR384, DACH2, MIR3118-2, RTL3, MAGEE1, PBDC1, UBQLN2, MIR325, MIR1911, MIR448, CCDST, FAM47E-STBD1, NR0B2, ACTRT1, SNORA11, ITIH6, MAGED2, MIR296,
MIR298, JADE3, LINC01545, RP2, RPA2, RGN, THEMIS2, STATH, CSN2, LINC01094, ANXA3, SULT1B1, CSN1S1, UQCRBP1, YIPF6, ADAMTS3, MOB1B, EPHA5-AS1, FOXO4, SULT1E1, RPS6KA6, CYLC1, SLC4A4, HTN3, TFDP3,
FAM47E, SNORA35, MIR1912, MIR764, MIR1264, GPC3, HTN1, PRR27, CSN1S2AP, LOC643486, CSN1S2BP, CASK, CSN3, TRPC5, FDCSP, ODAM, LCE3A, LCE3D, LCE3B, LCE3C, NBDY, POU3F4, ANOS1, CADM3-AS1, PTPRU,
TRPC5OS, VCX2, GPR34, EDA, DCAF12L2, DCAF12L1, GPR82, MUC7, GNL3L, ENOX2, ARHGAP36, NYX, TRNP1, OSTCP2, KDF1, TENT5B, CNKSR1, CATSPER4, ZNF593, NUDC, PRR32, FRAS1, FCN3, FGF16, GJB1,
FAM9B, RPA4, FAM9A, GRSF1, UBA6, EPHA5, FAAH2, STX12, GNRHR, UBA6-DT, PARM1, FGD1, IL13RA2, CCNG2, CCNI, SLC9A7, SNX12, IFI6, SMPDL3B, MECR, SPIN2A, SPIN2B, PWWP3B, KRABD4, SLC16A2,
SPIN3, OCRL, FAM76A, XKR8, SMARCA1, LOC100129520, INTS6L, LOC100507388, SAGE1, MMGT1, SLC9A6, CXCL13, IL2RG, CXorf65, VCX, UTP14A, AMMECR1, ZDHHC9, SNORD96B, XPNPEP2, FAM110D, OPRPN, SEPTIN11, BTC, AMTN,
SASH3, ENAM, WDTC1, CHRDL1, JCHAIN, UTP3, RUFY3, APLN, KIF4A, AWAT1, GDPD2, ARR3, PDZD11, P2RY4, RAB41, DLG3, IL1RAPL2, USP26, MIR548AG1, NPFFR2, SRSF4, TSR2, FMR1NB, ATRX, STAP1,
HS6ST2-AS1, TMEM200B, RADX, CYSLTR1, MIR548AN, THEM5, ATP7A, MAGT1, PGAM4, TMPRSS11D, COX7B, CABS1, RNF128, PGK1, TAF9B, TECRL, UGT2A3, CD164L2, MCF2, NLGN3, PLEKHO1, GPC4, CCDC160, VCX3B, MIR18B,
MIR92A2, MIR106A, MIR363, MIR20B, MIR19B2, FRMD7, RAP2C, MBNL3, LELP1, STK26, UGT2A1, RTL9, OTUD6A, AWAT2, MIR676, UGT2B4, MIR221, MIR222, CHST7, MAP3K6, ZNF674, LOC100131826, ZNF674-AS1, SOWAHB, PNPLA4,
LOC401134, MIR1976, MIR891A, MIR890, MIR891B, MIR888, MIR892A, MIR892B, TBC1D8B, CELA3B, MORC4, UGT2A2, MED12, LDLRAD2, SMR3A, CRIPTO3, CT45A5, CT45A3, CT45A6, ELF4, PJA1, SMR3B, AIFM1, BCORL1, SPANXN1,
IGBP1, CLDN2, DNAAF6, RIPPLY1, GC, LCORL, RAB33A, DGAT2L6, NCAPG, FRMPD3, PRPS1, DNAJC8, RPS6KA1, FGR, TSC22D3, ZNF280C, FMR1, FMR1-AS1, LOC644717, CT45A1, CT45A2, NRK, ATP5IF1, HDX, RHD,
HS6ST2, MIR548I4, MIR505, CXorf66, THEM4, ATP11C, MIR504, FGF13, EPHA8, FHL1, WASF2, VPS45, MAP7D3, FGF13-AS1, IGSF1, ARMCX5, F9, SLITRK2, MOSPD1, LINC00630, PABIR2, PABIR3, UBXN11, PABPC5, DENND10P1,
ARMCX5-GPRASP2, GPRASP3, GPRASP2, GPRASP1, PHACTR4, SERPINA7, GPR119, RBMX2, SLC25A14, SRD5A1P1, ZBTB40, CEP85, GPR3, SH3BGRL3, SYTL1, MACO1, TENM1, ANP32E, CA14, APH1A, C1orf54, RHCE, CIART, TMPRSS11A, NOX1,
AFF2, MAGEC2, RCC1, SNORA73B, USP17L30, LOC100288392, USP17L21, USP17L28, USP17L22, USP17L20, LOC650293, USP17L5, USP17L29, USP17L26, USP17L27, USP17L24, USP17L25, HMX1, USP17L19, USP17L17, USP17L15, USP17L13, USP17L12, USP17L11, USP17L10,
USP17L18, FAM90A26, USP17L9P, USP17L6P, COL4A5, CSTF2, CXorf51B, CXorf51A, PTAFR, HMGN2, ANTXR2, KCNE5, MIR652, SELENON, MIR3978, TMEM164, GUCY2F, AHDC1, AMBN, DHDDS, NUP62CL, CENPC, LOC100506790, ZNF449, LRCH2,
RBM41, SMIM10L2A, SNORA73A, MRPS21, PDIK1L, MAGEC3, MAGEC1, SPANXD, FAM184B, TEX13A, MIR508, MIR514A3, MIR514B, MIR510, MIR509-2, MIR509-1, MIR514A1, MIR514A2, MIR509-3, SESN2, SNHG3, ATG4A, POGZ, ANKRD17, NALF2,
SPANXN4, SOX3, CD52, NXF4, PLAC1, SLITRK4, UBE2NL, SPANXN3, SPANXN2, ADGRG4, NXF2B, NXF2, ZIC3, OR13H1, FIRRE, MED28, NXF5, ZMAT1, RTL8A, BEX5, TCEAL6, SYF2, ARHGEF6, VGLL1, LINC00892,
BRS3, CD40LG, MIR934, HTATSF1, ETDB, LOC100287728, SMIM10L2B, SMIM10, RTL8B, RTL8C, RSRP1, CT55, FAM3A, G6PD, IKBKG, TMSB15A, MIR450A1, MIR450A2, MIR424, MIR503, MIR450B, LINC00629, MIR542, MIR503HG, PHF6,
MIR651, ZNF75D, HPRT1, FAM223A, CTAG1A, GPR101, SNORD61, TCEAL2, RBMX, LOC100128416, MAN1C1, ARMCX3-AS1, DCAF16, RBMXL3, LUZP4, TRNAU1AP, MIR378D1, RAB42, SNORD99, SNORA61, SNHG12, SNORA16A, SNORA44, RTL4, TMEM50A,
AFAP1-AS1, EPB41, C1QA, IRS4, AREG, MIR4275, H2BW2, H2BW1, H2BW4P, RAB9B, TMSB15B, TMPRSS11GP, ACSL4, LDLRAP1, MID2, SLC30A2, LOC728040, TRIM63, NXT2, TMEM222, EXTL1, LIN28A, TEX46, EOLA1-DT, EOLA1,
TMPRSS11B, IDS, UGT2B7, LOC646471, MTFR1L, HSFX2, MAGEA9B, WNT4, CDC42, UGT2B28, MIR3115, LUZP1, VMA21, HTR1D, KDM1A, MIR4419A, CELA3A, AFM, LINC00339, VSIG1, SPANXA2, LOC645188, SPANXA2-OT1, ARMCX6, SPANXA1,
ARHGEF10L, PSMD10, AFAP1, MIR506, MIR513B, MIR513C, MIR507, MIR513A2, MIR513A1, TMEM185A, ZCCHC18, LOC286437, SLC25A53, EPHB2, FAM199X, AUNIP, TEX13B, RAB40AL, GLUD2, MIR1277, WDR44, SLC25A5-AS1, SLC25A43, PGRMC1, SLC25A5,
KIAA1210, CRYBG2, CT47A7, CT47A4, CT47A3, CT47A2, CT47A1, CT47A9, CT47A8, CT47B1, CT47A6, CT47A5, CT47A12, CT47A11, CT47A10, YTHDC1, LHFPL1, MTM1, ARMCX3, TKTL1, TMPRSS11F, BEX1, LAP3, ARMCX1, ESX1,
ARMCX2, RNU6-30P, THOC2, GDI1, EMD, DNASE1L1, FAM50A, FLNA, SNORA70, ATP6AP1, RPL10, TAFAZZIN, PLXNA3, MAMLD1, PAQR7, UBL4A, LAGE3, SLC10A3, LDOC1, XKRX, SPANXC, PAFAH2, SYTL4, COL4A6, SPANXB1,
CRMP1, AMOT, RNU6-48P, LOC644961, MIR4329, LDB2, PLP1, STMN1, MIR2114, EOLA2-DT, LOC550113, SYT14P1, STEEP1, NKRF, HSFX1, MAGEA9, MAGEA8, EOLA2, FTLP10, UBE2A, PADI6, SOWAHD, MIR766, SEPTIN6, ZNF275,
ALB, UGT2B11, ZNF683, RCC2, MAGEA11, TMPRSS11BNL, OPRD1, DCDC2B, EIF3I, IQCC, TMEM234, PASD1, MTHFD2L, CTAG2, TEX28, OPN1MW, OPN1MW2, CTAG1B, FAM223B, AFP, BCAP31, PNCK, SLC6A8, CCNQ, TXLNA,
LRRC47, CCDC28B, PADI4, DUSP9, C4orf50, GAB3, MED18, CEP104, SH2D1A, CD99L2, C1QC, C1QB, LAMP2, TMEM187, MIR3202-2, MIR3202-1, HCFC1, CUL4B, MIR718, ABCD1, AVPR2, NAA10, PDZD4, IRAK1, RENBP,
ARHGAP4, L1CAM, TADA2B, PLXNB3, SSR4, IDH3G, SRPK3, MCTS1, C1GALT1C1, TMPRSS11E, BST1, MIR4684, MAGEA10, EPGN, LONRF3, ZCCHC12, IL13RA1, ACTL8, GRPEL1, TBC1D14, MTMR1, LOC100506955, RPL36A-HNRNPH2, ARMCX4, HNRNPH2,
BTK, RPL36A, GLA, DRD5, NXF3, MFAP2, LOC100126447, ARL13A, DRP2, TIMM8A, RASSF6, TMEM35A, COX7B2, TAF7L, CENPI, TRMT2B, SLC34A2, OPN1LW, LOC100533997, MAGEA5P, LINC01141, PCDH19, MPP1, DKC1, SNORA36A,
MIR664B, SNORA56, MIR320D2, LINC00632, CDR1, MIR3672, LINC01085, TAPT1-AS1, SRPX2, TSPAN6, CXCL2, SMIM9, TAF12, TARS2, CT83, ECM1, FALEC, RPL39, ATP1B4, AKAP14, NKAP, HAUS7, SNORA69, SLIT2-IT1, RHOXF2B,
RHOXF1, TMEM255A, EYA3, ZBTB33, RHOXF2, NKAPP1, PLS3, ZBED11, HSPA7, FCGR3B, UPF3B, NDUFA1, RNF113A, MTMR9LP, VWA5B1, PRPF3, ZFP92, TREX2, PNMA3, LOC649201, PNMA6A, PNMA6B, PPBPP2, CXCL3, MAGEA1,
CETN2, AGTR2, NSDHL, MECP2, FBXL5, ECE1, SPCS2P4, SLC6A14, FAM167B, MAGEA3, PITHD1, ATP13A2, SMIM1, CAPZB, UBR4, JAKMIP1, COX18, ATP2B3, CD38, CPZ, GPR50, MIR4330, FGFBP1, GABRA3, TAPT1,
GALE, LYPLA2, SLIT2, HMGB3, LINC01134, BGN, LOC100129931, GPR78, ACOX3, YTHDF2, WFS1, RPL11, FHAD1, ELOA-AS1, ELOA, SORCS2, CXCL5

Gene list: NCI-N417
Small cell lung cancer cell line. (BRENDA Tissue and Enzyme Source Ontology, BTO_0003028)
